Organism: Homo sapiens
Source: miEAA, miRTarBase mature

microRNAs (37):
- hsa-miR-1236-3p
- hsa-miR-1237-3p
- hsa-miR-1248
- hsa-miR-1539
- hsa-miR-3074-5p
- hsa-miR-3124-3p
- hsa-miR-3140-3p
- hsa-miR-3193
- hsa-miR-329-3p
- hsa-miR-330-3p
- hsa-miR-3529-3p
- hsa-miR-3617-5p
- hsa-miR-362-3p
- hsa-miR-3941
- hsa-miR-3974
- hsa-miR-4327
- hsa-miR-4643
- hsa-miR-4753-3p
- hsa-miR-4768-5p
- hsa-miR-4789-3p
- hsa-miR-4789-5p
- hsa-miR-4799-5p
- hsa-miR-5003-5p
- hsa-miR-578
- hsa-miR-583
- hsa-miR-602
- hsa-miR-603
- hsa-miR-624-3p
- hsa-miR-627-3p
- hsa-miR-641
- hsa-miR-6515-3p
- hsa-miR-6809-3p
- hsa-miR-6833-3p
- hsa-miR-6868-3p
- hsa-miR-7152-5p
- hsa-miR-8064
- hsa-miR-8485

microRNA set: KRTAP4-9
